microRNA set: GO0048025 negative regulation of mrna splicing via spliceosome
Species: Mus musculus
Database: miEAA, miRWalk GO mature

microRNAs (6):
- mmu-miR-190a-5p
- mmu-miR-362-5p
- mmu-miR-124-3p
- mmu-miR-541-5p
- mmu-miR-30e-5p
- mmu-miR-15a-5p
